# embryo development ending in birth or egg hatching

Organism: Homo sapiens
Source: Gene Ontology annotations
Aspect: biological process
Evidence codes: IBA biological aspect of ancestor; IEA electronic annotation; IEP expression pattern; ISS sequence or structural similarity; NAS non-traceable author statement; TAS traceable author statement

The process whose specific outcome is the progression of an embryo over time, from zygote formation until the end of the embryonic life stage. The end of the embryonic life stage is organism-specific and may be somewhat arbitrary; for mammals it is usually considered to be birth, for insects the hatching of the first instar larva from the eggshell.

Genes annotated directly (19):
- RICTOR (RPTOR independent companion of MTOR complex 2): involved in, ISS; IEA
- OSR2 (odd-skipped related transciption factor 2): involved in, ISS
- RAI2 (retinoic acid induced 2): involved in, NAS PMID:10049581
- MFRP (membrane frizzled-related protein): involved in, NAS PMID:11263980
- UBR3 (ubiquitin protein ligase E3 component n-recognin 3): involved in, ISS; IEA
- AKIRIN2 (akirin 2): involved in, IEA
- NR5A2 (nuclear receptor subfamily 5 group A member 2): involved in, TAS PMID:16289203
- USP22 (ubiquitin specific peptidase 22): involved in, NAS PMID:16378762
- STOX2 (storkhead box 2): involved in, IEP PMID:20643876
- FOXI1 (forkhead box I1): involved in, NAS PMID:7957066
- PAX1 (paired box 1): involved in, IBA
- TGFB2 (transforming growth factor beta 2): involved in, TAS PMID:2119582; IEA
- SCEL (sciellin): involved in, IEA; ISS PMID:11112355
- HUS1 (HUS1 checkpoint clamp component): involved in, IEA
- CELF1 (CUGBP Elav-like family member 1): involved in, NAS PMID:10893231
- CAMSAP3 (calmodulin regulated spectrin associated protein family member 3): involved in, ISS; IEA
- FGF2 (fibroblast growth factor 2): involved in, IEA
- CELF4 (CUGBP Elav-like family member 4): involved in, NAS PMID:10893231
- CRIPTO (cripto, EGF-CFC family member): involved in, TAS PMID:11857442

Further genes annotated to more specific terms (226):
BBS4, FOXC2, DSCAML1, PLXNA2, HOXC9, TSC2, IRX5, LIG4, PLXNB2, E2F8, HOXD9, NOG, TRIM71, PLK4, FOXD3, TRIP6, TCOF1, SRF, HOXB3, ADAM10, EOMES, CNOT2, FOXC1, TFEB, PDCD6,
SEMA3C, TLE6, PROX1, DLX2, PAX2, TCAP, COBL, DLX3, RIPPLY2, MESP2, DLX5, HOXD4, PEF1, OSR1, ZNF850, TBXT, PDGFRA, GATA3, TWIST1, PCSK5, ZNF568, WDPCP, GRHL2, ARNT2, DLC1,
SOX8, NOLC1, BMP5, PTPRR, CRB2, RIPPLY3, HOXA4, HOXB4, DLX4, HEY1, HES5, EDN1, MTHFD1L, ATF2, HOXA11, GSC, MEGF8, PRICKLE2, E2F7, TGFBR1, ZIC3, COL1A1, PHACTR4, GCM1, EMP2,
TBX18, DEAF1, VASP, ALX1, INTU, HOXA2, BMP7, HOXA3, HES1, ZP3, TFAP2A, TFAP2C, XYLT1, IFITM5, FUT8, ASCL2, ATP6AP2, KLHL12, RALA, MARCKS, TGFBR2, OXTR, PPP2R3A, UPB1, HDAC3,
CELSR1, TGFB3, SULF2, PDGFB, NKX2-5, SKI, GGNBP2, TMED2, CHD7, SIX4, EIF4A3, TMEM107, CHRD, CNOT1, DLX6, MT-ND4, BMP2, SULF1, TBX1, FGFR1, DACT1, HINFP, FGFR2, DVL2, PTCH1,
MBNL1, CTDSPL2, PKD2, TAF10, VEGFA, COL2A1, ALDH1A2, SEMA4C, GLI2, OXT, FOXI3, WNT9A, NRBP1, FOLR1, CNOT3, HOXD11, LRP6, KBTBD8, TET1, LFNG, SSBP3, SOX9, BMPR1A, SLC39A12, FUZ,
GRHL3, WNT11, VANGL2, NKX2-6, HORMAD1, FLCN, VPS54, IGF2, IFT122, HAND1, HOXC11, EDNRA, TBX2, SCRIB, WNT5A, ZPR1, CTNNB1, KAT5, DLX1, HOXB9, LMO4, SLC2A10, BAP1, HOXD3, RBP4,
LHX1, RIPPLY1, WNT7B, FOXF1, HOXA9, HOPX, MESP1, MTHFD1, NPM2, MYH6, BMP4, SOX11, POLR1B, HEY2, ZNF358, COL3A1, DSP, SIX1, HOXC4, WDR74, ARL13B, UCMA, KDM2B, FOXB1, RBPJ,
STIL, POU5F1, NIPBL, HAND2, PKD1, DVL1, LRP2, BCL10, ISL1, MTHFR, PRICKLE1, ACVR1C, FURIN, SOX15, TGFB1, NBN, NASP, CUL4A, TRAF6, DLL1, CASP8, HOXA1, KIAA1217, DYNC2I1, NKX3-1,
WNT8A

Identifier: GO:0009792
Parent terms: is a embryo development; is a animal gross anatomical part developmental process
Child terms with annotated genes: chordate embryonic development (225); embryonic process involved in female pregnancy (2); fetal process involved in parturition (2)
